G31936TA
Homo sapiens, Enrichr library GlyGen Glycosylated Proteins 2022

Set type: proteins carrying a glycan
Resource: https://www.glygen.org/

Genes (15):
APOD, CALU, COL12A1, COL6A6, CPD, CTSC, CTSD, IFNG, JCHAIN, MUC2, PCYOX1, PSAP, PTGDS, RCN3, THBS1
